# partial lipodystrophy, congenital cataracts, and neurodegeneration syndrome

Organism: Homo sapiens
Source: GenCC gene-disease validity submissions

Genes (1):
- CAV1 (caveolin 1): strong (autosomal dominant, Labcorp Genetics (formerly Invitae)) PMID:18237401 PMID:25356970

Identifier: MONDO:0011714
